Organism: Bos taurus
Source: Gene Ontology annotations
Aspect: biological process
Evidence codes: IEA electronic annotation

Genes annotated directly: involved in, IEA (7):
ADAMTS3 ADGRG1 CCBE1 GREM1 ITGA5 PROX1 SMOC2

GO term: positive regulation of vascular endothelial growth factor signaling pathway
Any process that activates or increases the frequency, rate or extent of vascular endothelial growth factor signaling pathway.
Identifier: GO:1900748
Synonyms: activation of vascular endothelial growth factor signalling pathway; activation of VEGF signaling; activation of VEGF-activated signaling pathway; positive regulation of vascular endothelial growth factor signalling pathway; positive regulation of VEGF signaling; positive regulation of VEGF-activated signaling pathway
Parent terms: is a positive regulation of signal transduction; is a regulation of vascular endothelial growth factor signaling pathway
Regulates: positively regulates vascular endothelial growth factor signaling pathway
